GO term: nonribosomal peptide biosynthetic process
Species: Mus musculus
Database: Gene Ontology annotations
Description: The biosynthetic process in which peptide bond formation occurs in the absence of the translational machinery. Examples include the synthesis of antibiotic peptides, and glutathione.
Identifier: GO:0019184
Synonyms: non-ribosomal peptide biosynthesis; non-ribosomal peptide biosynthetic process; non-ribosomal peptide formation; non-ribosomal peptide synthesis; nonribosomal peptide anabolism; nonribosomal peptide biosynthesis
Parent terms: is a peptide biosynthetic process
Child terms with annotated genes: glutathione biosynthetic process (9); siderophore biosynthetic process (1); amino acid activation for nonribosomal peptide biosynthetic process (1)
Aspect: biological process
Evidence codes: IMP mutant phenotype

Genes annotated directly (1):
- Cndp2 (CNDP dipeptidase 2): involved in, IMP PMID:35705806

Further genes annotated to more specific terms (11):
Aasdh, Bdh2, Cryaa, Gclc, Gclm, Ggt1, Gss, Hagh, Mgst2, Slc1a1, Slc1a2
